Organism: Rattus norvegicus
Source: miEAA, GO Annotations indirect mature

microRNAs (2):
- rno-miR-146a-5p
- rno-miR-9a-5p

microRNA set: negative regulation of calcidiol 1-monooxygenase activity (GO:0010956)
